CORUM
Organism: Homo sapiens
Source: Enrichr
Each entry lists subunits of a protein complex or assembly.

## BLOC-1 (biogenesis of lysosome-related organelles complex 1) (human)
Genes: BLOC1S6, BLOC1S4, SNAPIN, BLOC1S1, BLOC1S2, BLOC1S3, DTNBP1, BLOC1S5

## BLOC-2 (biogenesis of lysosome-related organelles complex 2) (human)
Genes: HPS3, HPS5, HPS6

## BLOC-3 (biogenesis of lysosome-related organelles complex 3) (human)
Genes: HPS1, HPS4

## BMI1-HPH1-HPH2 complex (human)
Genes: PHC1, PHC2, BMI1

## BMP2-BRIA complex (human)
Genes: BMP4, BMP2, BMPR1A

## BP-SMAD complex (human)
Genes: MXI1, KLF10, ERCC3, GJB6, PSMC3, TGFBI, BACH1, SMAD9

## BRAF-CNK1 complex, not RAS stimulated (human)
Genes: CNKSR1, BRAF

## BRAF-MAP2K1-MAP2K2-YWHAE complex (human)
Genes: MAP2K2, YWHAE, MAP2K1, BRAF

## BRAF53-BRCA2 complex (human)
Genes: KDM1A, HDAC1, HDAC2, PHF21A, HMG20B, BRCA2, RCOR1

## BRCA1 A complex (human)
Genes: ABRAXAS1, UIMC1, BRCA1, BARD1

## BRCA1 B complex (human)
Genes: BRCA1, BACH1, BARD1

## BRCA1 C complex (human)
Genes: UIMC1, BRCA1, RBBP8, BARD1

## BRCA1-BACH1 complex (human)
Genes: BRIP1, BRCA1

## BRCA1-BARD1-BACH1-DNA damage complex I (human)
Genes: MLH1, MSH6, TOPBP1, BRCA1, BACH1, BARD1

## BRCA1-BARD1-BACH1-DNA damage complex II (human)
Genes: MRE11, TOPBP1, NBN, BRCA1, RBBP8, BACH1, RAD50, BARD1

## BRCA1-BARD1-BRCA2-DNA damage complex III (human)
Genes: BRCA1, BRCA2, BARD1

## BRCA1-BARD1-POLR2A complex (human)
Genes: POLR2A, BRCA1, BARD1

## BRCA1-BARD1-UbcH5c complex (human)
Genes: UBE2D3, BRCA1, BARD1

## BRCA1-BARD1-UbcH7c complex (human)
Genes: BRCA1, UBE2L3, BARD1

## BRCA1-CTIP-ZBRK1 repressor complex (human)
Genes: ZNF350, BRCA1, RBBP8

## BRCA1-CtIP-CtBP complex (human)
Genes: CTBP1, BRCA1, RBBP8

## BRCA1-HDAC1-HDAC2 complex (human)
Genes: HDAC1, HDAC2, BRCA1

## BRCA1-IRIS-pre-replication complex (human)
Genes: GMNN, ORC1, BRCA1, CDC6

## BRCA1-LMO4-CTIP complex (human)
Genes: LMO4, BRCA1, RBBP8

## BRCA1-RAD50-MRE11-NBS1 complex (human)
Genes: MRE11, NBN, BRCA1, RAD50

## BRCA1-RAD51 complex (human)
Genes: RAD51, BRCA1

## BRCA1-SMAD3 complex (human)
Genes: SMAD3, BRCA1

## BRCA1-VCP complex (human)
Genes: VCP, BRCA1

## BRCA1-cABL complex (human)
Genes: BRCA1, ABL1

## BRCC complex (human)
Genes: RAD51, BABAM2, BRCA1, BRCC3, BRCA2

## BRD4 complex (human)
Genes: MED24, MED1, BRD4, MED12, CDK9, MED14, CCNT1, MED17

## BRD4-P-TEFb complex (human)
Genes: BRD4, CDK9, CCNT1

## BRD4-RFC complex (human)
Genes: BRD4, RFC4, RFC5, RFC2, RFC3, RFC1

## BRMS1-RBP1 complex (human)
Genes: BRMS1, ARID4B

## BRMS1-SIN3-HDAC complex (human)
Genes: BRMS1, HDAC1, HDAC2, SIN3B, SIN3A, RBBP4, RBBP7, SAP30

## Beta-dystroglycan-caveolin-3 complex (human)
Genes: CAV3, DAG1

## Binary COG subcomplex (human)
Genes: COG7, COG5

## Bipartite complex (TFC4, CTNNB1) (human)
Genes: TCF7L2, CTNNB1

## C-CFTR-NHERF(PDZ1 domain)-ezrin complex (human)
Genes: LOC100129652, NHERF1, CFTR

## C/EBPalpha-HNF6 complex (human)
Genes: CEBPA, ONECUT1

